surface intraepithelial CD8+ alph alpha positive alpha/beta lymphocyte, large intestine
Homo sapiens, Human Reference Atlas ASCT+B tables

Located in: lymphocyte
Organ: large intestine
References: PMID:7495755; https://doi.org/10.1093/intimm/7.9.1473

Gene markers (6):
CD2 CD3 CD3-TCR CD5 CD7 CD8A

Protein markers (6):
CD2, CD3, CD5, CD7, CD8A, TCR alpha/beta
